# linear polyubiquitin binding

Organism: Sus scrofa
Source: Gene Ontology annotations
Aspect: molecular function
Evidence codes: IBA biological aspect of ancestor; ISS sequence or structural similarity

Binding to a linear polymer of ubiquitin. Linear ubiquitin polymers are formed by linking the amino-terminal methionine (M1) of one ubiquitin molecule to the carboxy-terminal glycine (G76) of the next.

Genes annotated directly (2):
- IKBKG (inhibitor of nuclear factor kappa B kinase regulatory subunit gamma): enables, ISS
- RNF31 (ring finger protein 31): enables, IBA

Identifier: GO:1990450
Synonyms: M1-linked ubiquitin chain binding
Parent terms: is a ubiquitin binding
